# Small_Intestine-mature enterocyte

Organism: Homo sapiens
Source: Harmonizome dataset Tabula Sapiens Gene-Cell Associations
Set type: cell type
Association: gene-cell type associations by differential expression of gene across cell types
Measurement: gene expression by RNA-seq

mature enterocyte from small intestine associated with CL_1000334 (Tabula Sapiens)

Genes (100):
- AKR7L (aldo-keto reductase family 7 like (gene/pseudogene))
- SLC15A1 (solute carrier family 15 member 1)
- SLC5A9 (solute carrier family 5 member 9)
- ASAH2 (N-acylsphingosine amidohydrolase 2)
- LMTK1 (lemur tail kinase 1)
- CDHR2 (cadherin related family member 2)
- SLC2A5 (solute carrier family 2 member 5)
- TMPRSS15 (transmembrane serine protease 15)
- TM4SF20 (transmembrane 4 L six family member 20)
- SMPD3 (sphingomyelin phosphodiesterase 3)
- SLC52A1 (solute carrier family 52 member 1)
- MEP1B (meprin A subunit beta)
- APOA4 (apolipoprotein A4)
- SLC5A1 (solute carrier family 5 member 1)
- BTNL8 (butyrophilin like 8)
- SULT4A1 (sulfotransferase family 4A member 1)
- SLC51A (solute carrier family 51 member A)
- SLC4A7 (solute carrier family 4 member 7)
- MYO15B (myosin XVB)
- TREH (trehalase)
- CYP2C19 (cytochrome P450 family 2 subfamily C member 19)
- CDHR5 (cadherin related family member 5)
- CLDN15 (claudin 15)
- GSDMB (gasdermin B)
- CYP3A5 (cytochrome P450 family 3 subfamily A member 5)
- DQX1 (DEAQ-box RNA dependent ATPase 1)
- ENPP7 (ectonucleotide pyrophosphatase/phosphodiesterase 7)
- BTNL3 (butyrophilin like 3)
- EID3 (EP300 interacting inhibitor of differentiation 3)
- SLC5A11 (solute carrier family 5 member 11)
- MYRFL (myelin regulatory factor like)
- ACE (angiotensin I converting enzyme)
- SLC6A19 (solute carrier family 6 member 19)
- ITLN2 (intelectin 2)
- MS4A10 (membrane spanning 4-domains A10)
- DGAT1 (diacylglycerol O-acyltransferase 1)
- LCT (lactase)
- GPR35 (G protein-coupled receptor 35)
- PTPRH (protein tyrosine phosphatase receptor type H)
- TTC36 (tetratricopeptide repeat domain 36)
- SLC35G1 (solute carrier family 35 member G1)
- SLC13A2 (solute carrier family 13 member 2)
- SLC67A1 (solute carrier family 67 member 1)
- NHERF4 (NHERF family PDZ scaffold protein 4)
- BCL2L15 (BCL2 like 15)
- SLC10A5 (solute carrier family 10 member 5)
- GPR52 (G protein-coupled receptor 52)
- MUC17 (mucin 17, cell surface associated)
- MYO1A (myosin IA)
- IYD (iodotyrosine deiodinase)
- KCNK5 (potassium two pore domain channel subfamily K member 5)
- TMEM253 (transmembrane protein 253)
- SLC46A1 (solute carrier family 46 member 1)
- TM4SF5 (transmembrane 4 L six family member 5)
- ATP7B (ATPase copper transporting beta)
- NR1I2 (nuclear receptor subfamily 1 group I member 2)
- SULT1A2 (sulfotransferase family 1A member 2)
- MOGAT3 (monoacylglycerol O-acyltransferase 3)
- FABP2 (fatty acid binding protein 2)
- MYO7B (myosin VIIB)
- UGT1A10 (UDP glucuronosyltransferase family 1 member A10)
- NEK10 (NIMA related kinase 10)
- SLC51B (SLC51 subunit beta)
- CYP4F12 (cytochrome P450 family 4 subfamily F member 12)
- AOC1 (amine oxidase copper containing 1)
- DNASE1 (deoxyribonuclease 1)
- ONECUT2 (one cut homeobox 2)
- ANO9 (anoctamin 9)
- PDZD7 (PDZ domain containing 7)
- TM6SF2 (transmembrane 6 superfamily member 2)
- SLC30A10 (solute carrier family 30 member 10)
- LRRC66 (leucine rich repeat containing 66)
- ZNF488 (zinc finger protein 488)
- PRAP1 (proline rich acidic protein 1)
- BAIAP2L2 (BAR/IMD domain containing adaptor protein 2 like 2)
- SLC6A20 (solute carrier family 6 member 20)
- MEP1A (meprin A subunit alpha)
- FMO5 (flavin containing dimethylaniline monoxygenase 5)
- AGAP9 (ArfGAP with GTPase domain, ankyrin repeat and PH domain 9)
- SLC36A1 (solute carrier family 36 member 1)
- IL17RE (interleukin 17 receptor E)
- OSGIN1 (oxidative stress induced growth inhibitor 1)
- EPS8L3 (EPS8 signaling adaptor L3)
- APOBEC1 (apolipoprotein B mRNA editing enzyme catalytic subunit 1)
- HKDC1 (hexokinase domain containing 1)
- RALGPS1 (Ral GEF with PH domain and SH3 binding motif 1)
- PLCB3 (phospholipase C beta 3)
- ABHD14A-ACY1 (ABHD14A-ACY1 readthrough)
- LTK (leukocyte receptor tyrosine kinase)
- AXDND1 (axonemal dynein light chain domain containing 1)
- ZDHHC11B (zDHHC palmitoyltransferase 11B (putative))
- ADGRG7 (adhesion G protein-coupled receptor G7)
- MALRD1 (MAM and LDL receptor class A domain containing 1)
- EXOC3L4 (exocyst complex component 3 like 4)
- TMEM236 (transmembrane protein 236)
- PCK2 (phosphoenolpyruvate carboxykinase 2, mitochondrial)
- VNN1 (vanin 1)
- ABCC2 (ATP binding cassette subfamily C member 2)
- CREB3L3 (cAMP responsive element binding protein 3 like 3)
- MGAM (maltase-glucoamylase)
